Ephrin signaling
Homo sapiens, miEAA, miRPathDB Reactome mature

microRNAs (5):
- hsa-miR-224-5p
- hsa-miR-5692b
- hsa-miR-5692c
- hsa-miR-582-5p
- hsa-miR-885-5p
